Organism: Rattus norvegicus
Source: Gene Ontology annotations
Aspect: biological process
Evidence codes: IEA electronic annotation; ISO sequence orthology

Genes annotated directly (3):
- Akt1 (AKT serine/threonine kinase 1): involved in, ISO
- Park7 (Parkinsonism associated deglycase): involved in, ISO
- Pink1 (PTEN induced kinase 1): involved in, IEA; ISO

GO term: negative regulation of hydrogen peroxide-induced neuron intrinsic apoptotic signaling pathway
Any process that stops, prevents or reduces the frequency, rate or extent of a hydrogen peroxide-induced neuron intrinsic apoptotic signaling pathway.
Identifier: GO:1903384
Synonyms: down regulation of H2O2-induced neuron intrinsic apoptotic signaling pathway; down regulation of neuron intrinsic apoptotic signaling pathway in response to H2O2; down regulation of neuron intrinsic apoptotic signaling pathway in response to hydrogen peroxide; down-regulation of H2O2-induced neuron intrinsic apoptotic signaling pathway; down-regulation of neuron intrinsic apoptotic signaling pathway in response to H2O2; down-regulation of neuron intrinsic apoptotic signaling pathway in response to hydrogen peroxide
Parent terms: is a negative regulation of oxidative stress-induced neuron intrinsic apoptotic signaling pathway; is a regulation of hydrogen peroxide-induced neuron intrinsic apoptotic signaling pathway; is a negative regulation of intrinsic apoptotic signaling pathway in response to hydrogen peroxide
Regulates: negatively regulates neuron intrinsic apoptotic signaling pathway in response to hydrogen peroxide
